Disease: childhood acute myeloid leukemia
Species: Xenopus tropicalis
Database: Alliance of Genome Resources disease annotations
Description: A childhood acute myeloid leukemia that is characterized by the rapid growth of abnormal white blood cells that accumulate in the bone marrow and interfere with the production of normal blood cells.
Identifier: DOID:0070323
Synonyms: childhood acute myeloid leukaemia; paediatric acute myeloid leukaemia; pediatric acute myeloid leukemia
Parent terms: is a childhood leukemia; is a acute myeloid leukemia
Evidence codes: IEA electronic annotation

Associated genes (1):
- ier2 (immediate early response 2): marker via orthology, IEA based on IER2 (Hsa)
